# mitotic chromosome condensation

Organism: Sus scrofa
Source: Gene Ontology annotations
Aspect: biological process
Evidence codes: IBA biological aspect of ancestor; IEA electronic annotation

The cell cycle process in which chromatin structure is compacted prior to and during mitosis in eukaryotic cells.

Genes annotated directly (7):
- NCAPH (non-SMC condensin I complex subunit H): involved in, IEA; IBA
- NCAPD3 (non-SMC condensin II complex subunit D3): involved in, IEA
- AKAP8 (A-kinase anchoring protein 8): involved in, IBA
- NCAPG (non-SMC condensin I complex subunit G): involved in, IEA
- NUSAP1 (nucleolar and spindle associated protein 1): involved in, IBA
- NCAPG2 (non-SMC condensin II complex subunit G2): involved in, IEA
- NCAPD2 (non-SMC condensin I complex subunit D2): involved in, IEA; IBA

Genes annotated directly: involved in, IBA; IEA (4):
AKAP8L PHF13 SMC2 SMC4

Identifier: GO:0007076
Parent terms: is a chromosome condensation; is a mitotic cell cycle process; part of mitotic sister chromatid segregation
